Gene set: GOBP_KERATINOCYTE_DEVELOPMENT
Species: Homo sapiens
Database: MSigDB 2026.2.Hs, GO biological process
Description: keratinocyte development
Exact source: GO:0003334

Members (7):
IFT22, CDSN, ABCA12, EXPH5, PLEC, IFT27, KDF1
